GO term: regulation of phagocytosis
Species: Rattus norvegicus
Database: Gene Ontology annotations
Description: Any process that modulates the frequency, rate or extent of phagocytosis, the process in which phagocytes engulf external particulate material.
Identifier: GO:0050764
Parent terms: is a regulation of endocytosis
Regulates: regulates phagocytosis
Child terms with annotated genes: negative regulation of phagocytosis (28); positive regulation of phagocytosis (95); regulation of phagocytosis, engulfment (23); regulation of apoptotic cell clearance (11)
Aspect: biological process
Evidence codes: IDA direct assay; IEA electronic annotation; IMP mutant phenotype; ISO sequence orthology; ISS sequence or structural similarity; TAS traceable author statement

Genes annotated directly (9):
- Ptprc (protein tyrosine phosphatase, receptor type, C): involved in, IEA; ISO
- Appl2 (adaptor protein, phosphotyrosine interacting with PH domain and leucine zipper 2): involved in, IEA
- Appl1 (adaptor protein, phosphotyrosine interacting with PH domain and leucine zipper 1): involved in, IEA
- Letmd1 (LETM1 domain containing 1): involved in, ISO
- Itgav (integrin subunit alpha V): involved in, IEA; ISO
- Fcgr2a (Fc gamma receptor 2A): involved in, IMP PMID:16482158; IMP PMID:22184119
- LOC134481532 (low affinity immunoglobulin gamma Fc region receptor III): involved in, IMP PMID:16482158; IMP PMID:22184119
- Prkcg (protein kinase C, gamma): acts upstream of or within, ISO
- Scarb1 (scavenger receptor class B, member 1): involved in, TAS PMID:10026214; IDA PMID:12016218

Genes annotated directly: involved in, ISS; ISO (5):
- Fgr (FGR proto-oncogene, Src family tyrosine kinase)
- Hck (HCK proto-oncogene, Src family tyrosine kinase)
- Sphk1 (sphingosine kinase 1)
- Syk (spleen associated tyrosine kinase)
- Syt7 (synaptotagmin 7)

Further genes annotated to more specific terms (114):
Abca7, Abr, Adipoq, Ager, Ahsg, Alox15, Ano6, Apoa1, Apoa2, Arap1, Atg3, Atg5, Atg7, Bcr, Btk, C2, C3, C4a, C4b, Calr, Camk1d, Ccl2, Cd300a, Cd300lf, Cd36,
Cd36l1, Cd47, Cd5l, Cfb, Clec4m, Clec7a, Cnn2, Colec10, Colec11, Csk, Cyba, Dnm2, Dock2, Dysf, F2rl1, Fcer1g, Fcgr1a, Fcgr2b, Fcnb, Fpr2, Gas6, Gata2, Hmgb1, Hspa8, Ifng,
Igg-2a, Igh-6, Il15, Il15ra, Il2rb, Il2rg, Itga2, Itgb2, Lbp, Lman2, LOC100909977, LOC134486712, Lrp1, Lyar, Masp1, Masp2, Mbl1, Mbl2, Mertk, Mex3b, Mfge8, Mir181b1, Mir181b2, Mir183, Myh9,
Myo18a, Nckap1l, Nod2, Pip4p2, Pla2g5, Plcg2, Plscr1, Pparg, Prkaca, Pros1, Prtn3, Pten, Ptk2, Ptprj, Ptx3, Pycard, Rab27a, Rab31, Rack1, Rap1a, Rap1gap, Rapgef1, Sftpa1, Sftpd, Siglec1,
Siglece, Sirpa, Slc11a1, Snx3, Sod1, Stap1, Stat3, Syt11, Tgfb1, Tgm2, Tlr2, Trem2, Tub, Tulp1
